EDC4
Homo sapiens, Harmonizome dataset NURSA Protein-Protein Interactions

enhancer of mRNA decapping 4.  (NCBI Entrez Gene Database, 23644)

Link: http://www.ncbi.nlm.nih.gov/gene/23644
Set type: interacting protein
Association: protein-protein associations by co-occurrence of proteins in complexes recovered using IP-MS
Measurement: protein complex by immuno-precipitation followed by mass spectrometry

Genes (13):
DCP1A, DLD, KMT2A, ARNT, NAP1L1, DNAH2, NUDCD3, ASH2L, RBBP5, MEN1, SPACA7, LAMA2, EDC3
